Gene set: Fetal_Intestine_Large
Species: Homo sapiens
Database: Harmonizome dataset Roadmap Epigenomics Cell and Tissue Gene Expression Profiles
Set type: cell type or tissue
Association: gene-cell type or tissue associations by differential expression of gene across cell types and tissues
Measurement: gene expression by RNA-seq

High expression (773):
ASAH2, ASAH2B, PPIP5K1, SSX2IP, LPGAT1, CATSPER2, PDZD7, FAM3C, FAM13A, KEL, PGAP2, ZNF189, DHRS11, ANKDD1B, PCSK5, ETNK1, CILK1, FBXO9, ZNF417, TEP1, UNC5CL, IPMK, CROT, COX20, SLC26A11,
FAM135A, POC1B-GALNT4, OAT, GALNT4, GALC, ENTPD7, ACVR1C, DGAT1, C1QTNF12, VPS35, POFUT1, SLC7A7, MTTP, ACE, LCN12, OARD1, LBX2, MCOLN3, GOSR2, SLC36A1, PLAGL2, DNAJC10, MAF, LCOR, MELTF,
MYO7A, MTMR11, PBLD, RAB3D, BDH2, XPNPEP1, SCPEP1, LZIC, ENOSF1, ERAP1, AMN, NOP9, GLS, CCDC152, EXOC3, SULT1A4, TM9SF3, SLC35G1, SLC30A1, CAPN12, SLC35D1, NPTN, ZNF160, COX11, ZNF587,
MALSU1, NHERF1, SLC37A2, SPG21, MIA2, RAB29, DGCR6, ATP7B, TM9SF2, FN3K, TMEM236, ATP1A1-AS1, ALDH18A1, CASP6, PHETA1, MYL5, TDP2, MMEL1, MAMDC4, IHH, SLC5A3, CUBN, CDHR2, EPHX2, PLA2G12A,
PAQR7, OGG1, SULT1A3, BAIAP2L2, GK5, NHLRC3, GNS, VPS36, DNASE1, LGMN, GBP3, GOLIM4, PRODH, SLC35A3, PSEN1, SLC46A3, ZNF223, TMEM74B, CLCN5, TMEM86B, HKDC1, APOA1, KLC4, FLCN, FMR1,
SLC3A1, CTSA, CLDN15, NPC1L1, SLC7A9, UPK3B, TSPAN31, SPATA25, SFXN3, RARS2, SYCP3, TMEM106A, REEP6, KLHL13, RMDN3, CALML4, DRC12, MYO7B, FHIP1B, ZBTB38, PITPNA, FCGBP, NAPEPLD, PNCK, PRXL2B,
LRRC75A, HNRNPH2, SELENOP, CNDP2, TMEM253, PAPLN, FER1L6, PRPH, USP12, FMO4, CYSRT1, SNAP23, SLC44A3, RDH10, TMEM41A, LIPA, GIPC2, C1orf115, RAVER2, SLC39A4, GPR35, IL10RB, SLC39A11, CD164, SLC17A5,
HDHD3, GARIN5A, LNX2, MUC3A, SCARB2, LGR5, ARRDC4, FOXP4, CGREF1, DHRS7, ZSCAN30, ELOVL7, ABCA5, SCRN2, AGAP9, ADD3, TMEM144, SLC26A2, SNX4, CPVL, RET, EMID1, SLC39A5, GPR160, ZNF764,
SOS1, ESPN, NBR1, GIGYF2, SLX1B, KIF13B, MME, RAB11FIP3, CEACAM19, UGT8, TKFC, ATRN, SPTLC3, HEXB, GNPDA1, MOV10, ACO1, WASL, ZFP62, CPS1, FUT4, CIMIP2A, CIB2, MST1L, MST1,
PAQR3, COX7A2L, B3GNT5, STAT3, HOOK2, AP1AR, OAF, GK, C8G, PPID, CHKA, DAB1, GCNT1, PLEKHH1, ATP6V1C2, RAB42, FCGRT, ATP11A, TSPAN13, ABCC6, ACVR1B, HBG2, GATAD1, OSBP2, COL27A1,
SP1, CTNND1, LASP1, ARID3A, PLCB3, PLAGL1, NCBP3, NIT1, GLYCTK, SHBG, ENTPD5, TPH1, CHST5, HEPH, NEU1, AGAP10P, PLEKHG6, SLC2A5, PYY, SLC12A2, CD68, KMT5B, GCHFR, SLC43A2, TOB2,
LRRC66, MSLN, USP37, MYO6, SEMA4G, TMC4, SLC1A1, SLCO4C1, COL16A1, PDXDC1, GLCE, ANPEP, HIF3A, IGSF9, SUCLG2, DNPEP, DIPK2A, TMED4, KHK, FBF1, DEPDC7, ERBB3, NDE1, HEBP1, PKN2,
ASAH1, SUMF2, TJP2, ELL3, DYRK2, GCNT4, NR1H3, DPP4, ANO7, C5orf24, ATL2, ACSL5, PIGZ, RALGPS1, LCORL, UFL1, PDZK1, CACNA1D, MAGI3, ARFGEF2, PCYOX1L, SLC44A4, SNX32, RBKS, BPHL,
GNA11, FUCA2, TMEM141, KDELR2, EDA, SLC5A11, ZNF320, PDGFA, CA13, LGALS4, KCTD12, GLOD4, ZNF511, PRPF39, MYH3, ZNF415, MNMIP1, SERINC4, TRPM6, GAB1, C6orf52, CEBPA, MAGEH1, ACOX1, PON2,
ARHGAP17, ACAD11, C1QTNF3, PLPP5, PGPEP1, ABCB10, DGAT2, LMTK1, CDS1, FTCD, ACTG2, FOS, SAT2, BMP2K, AGMAT, CNKSR1, ACY1, XKRX, THTPA, CHPT1, ANXA4, GPD1, ID2, GALM, CERT1,
TRPV1, MFSD8, FGFR3, TRAPPC4, SMIM15, TMEM92, HBA1, ZNF552, SGK3, TRPV3, EPCAM, ERBB2, ABHD15, HSD17B11, NPNT, CEL, ST20-AS1, ALDH1B1, TNFSF10, BKGD, SACK1E, ACOX2, XIAP, ZDHHC11, ERBIN,
CREBZF, ITPKA, PEPD, MAN1A1, NAGS, POLR3H, CANX, FMOD, BRPF3, NYNRIN, TMED7, CGN, HSD17B14, HADH, IFNAR2, GUSB, CERS2, ITM2B, ZNF789, CCNG2, SMAD7, AQP11, TTC38, CAAP1, GALNT8,
TMEM79, MACC1, SUCLG1, PPP4R3B, TNFRSF11A, GLYR1, ABCD4, TPP1, CCDC126, AMACR, TRMT10B, NIPAL1, RNF114, ARL15, XYLB, PHLPP2, SEC24A, GRTP1, SCP2, TRIM2, GALNT1, SMPD3, SIPA1L3, RAB1A, ATP6V1B2,
PHPT1, CDRT4, SCG2, RAB14, ARMCX3, AIG1, HBA2, PIWIL2, BRF2, C9orf40, EDEM3, MXD3, CIDEB, CAPN3, ZNF664, DELE1, CDHR3, OTUD3, CD2AP, STX3, TRIM21, MYORG, MYH11, ASS1, KCTD3,
SNX2, AMDHD2, SLC39A14, PTPRF, P2RY6, ASTE1, C2CD5, REC8, PBDC1, PGRMC1, TMEM220, AVL9, MAPK14, CES2, PANK3, HCN3, UBB, APPL2, SLX1A, TVP23C-CDRT4, MYL11, VILL, OS9, PRDM1, KBTBD11,
RAB11FIP1, MAPK13, ATP1A1, NFKBIZ, EPSTI1, DDI2, NADK2, MED14, ACP2, C10orf95, MTMR4, LTBP4, ATP8B1, WASHC4, STAU1, BST1, MGAT2, ZNF91, ARFGAP3, DECR2, TSPAN3, PLEKHB2, PLLP, GGT1, SLC16A4,
ARHGAP12, JUN, PHOSPHO2, FEM1B, ABCC2, FAM111A, MMUT, NOL4L, SLC35D2, LMBRD1, PLEKHA7, GLMP, CD46, NEO1, TPRG1L, SLC2A8, PIWIL4, AP5M1, CYP4V2, MBOAT1, TTC14, SOCS6, MINPP1, CD163L1, ACTN4,
CLSTN3, CDKN1C, CCDC183, TMEM168, STX7, COL14A1, PLD1, NT5DC1, SIDT2, NHSL1, UBXN4, RENBP, ZNF12, PIP5K1B, ZNF154, ERP44, ARHGAP18, C5, ZNF827, RIT1, LETMD1, GJC2, ZCCHC14, GRN, CTSO,
RMND5A, SPIRE2, SLC5A6, RPRD1B, UBA5, MXRA8, FBXO17, PRR13, MICAL1, GPR157, SOX6, PIK3CB, CRYL1, ACKR3, BEST1, TOMM70, SLC40A1, PLCE1, NEURL2, GSTA4, N4BP2L2, PELI2, LCMT1, DYNC1LI2, LTA4H,
IL17D, B4GALT4, GOLGB1, GNRHR2, MAP3K13, IER2, GCC2, EEF1G, FAR1, PCSK1N, ESD, LRRC1, SAPCD1, CHRNA7, SERPINB6, ACSS1, IL18BP, AKAP7, SLC25A15, LY75-CD302, TMEM170A, CEP43, SUSD2, ZFC3H1, LRP5,
ZFPM1, CTNNB1, CISH, SNX30, FCHO2, SLC5A2, B3GNT8, IL17RE, PPARA, RMND1, MGAM, DNAJC9-AS1, TAC3, MLEC, ATP9A, QPRT, ELAPOR1, DNMBP, CCDC47, ERLIN2, LDLRAD2, LY75, BCL2L15, PARD3B, PPP4R2,
EML5, LRRC3, GDI2, COMMD10, SRC, PPFIBP2, KCNE3, OCLN, KIAA2013, STRC, ZNF440, LGALS3, KDM8, EML4, KIF3B, ENC1, GALNT12, SAR1B, PCK2, DOP1A, MYO15B, DENND5B, CDK10, CLDN23, GET4,
MYO5B, FNDC3A, PGM3, BRI3BP, RGL1, CORO2A, ZNF224, GLA, SLC25A6, DNAJC16, ISOC1, NBAS, KDM4A, RDH5, TTYH2, B3GNT4, BCLAF3, KIAA1217, ABHD17C, BACH1, PTPRK, FOSB, WDR83, DENND11, SLC25A5,
KLF10, REEP1, TMEM87B, LTK, NIPAL2, EFNA4, ARFIP1, DNAJC13, NDFIP2, KLF5, CEBPG, DUSP16, HOOK1, LACTB2, ALDH5A1, RBM47, SLC2A13, DPY19L4, CCDC68, TMBIM6, CAMK1, CAMK2N1, RFK, KLF3, ZNF354B,
EDF1, RALB, WNK4, DOK4, ATP1B3, ELF3, FLVCR1, MAX, ETS2, CLDN4, SNX22, REEP3, THRB, CLDN7, PGRMC2, HSPA1B, GRAMD1B, PM20D2, RAPGEF5, UBN1, IGBP1, ZNF69, TMEM120B, FAM149B1, APOL6,
SPDEF, MAGT1, RNF19A, ACO2, VPS4B, MAGED2, PHKA2, DDX17, ARL1, HADHA, UGCG, CTAGE8, ARPC4-TTLL3, MOSPD2, TMEM245, MROH7, XRN1, SLC60A2, ADAMTSL3, CIBAR1, TRIM14, PTGR3, PCYOX1

Low expression (945):
NAIF1, H2BC6, FREY1, BORCS5, ULK4, CHCHD5, CCDC116, EFHB, SLC27A5, H4C4, THADA, H1-4, CHST7, ZSCAN5A, SERGEF, ZNF668, ALKBH6, NOPCHAP1, ETV2, DCPS, PRH1, GNB1L, CCDC163, CA5B, ACTR3B,
FAM209B, WRAP73, CRYBB2, XPNPEP3, LY6G5C, C12orf43, ZBTB20, ESS2, FDXR, SYCP2L, TSSK6, ATP6V1E2, H4C2, HDAC8, RGS19, KTN1-AS1, TBC1D22B, RGS9BP, CHCHD6, RNF8, DNASE2, TAF3, PPCDC, NEIL2, STIMATE-MUSTN1,
CCDC87, ATRIP, CCM2, BANP, TM4SF19, SLC36A4, TATDN3, STIMATE, ANAPC15, CHRNB1, TMEM187, SLC2A6, HYAL3, NMB, C19orf47, WDR91, KYAT1, PINX1, KCNJ14, MICA, MUSTN1, CCDC13, ARMC12, ZNF48, H2AC20,
SLC39A3, PORCN, SLC6A16, IL20RB, DTNB, PANK2, MED27, ARMC7, FTSJ1, SLC35D4, TDRKH, POLR2F, RPUSD3, GFOD2, TWF2, ZNF341, GSS, MPV17L2, FICD, NDUFAF6, KCNC4, HSD17B7, FLYWCH2, C16orf46, BNIP1,
ANKRD39, C2orf76, NTAQ1, C11orf91, TANGO6, BBC3, SRA1, SCN1B, MICB, H2AC21, WIPI2, C19orf73, ULBP2, SPAG4, FOSL1, C16orf95, SLC35G5, TEX29, PTRH1, PDE6D, LRRC23, TRNAU1AP, ZNF460, DTD1, LIMK1,
ADAM20, A1BG, HABP4, IKBKG, TBC1D25, IFFO2, SH2B2, GPR3, SNX29, ST3GAL3, ABHD8, USP35, EID2, FLAD1, CLPB, FAM53A, SMIM29, NUTM2D, EID2B, RHEBL1, KCNJ5-AS1, DRC9, SMYD3, LINC01547, HINT2,
ASB3, TMEM107, PRSS53, CMSS1, MAD2L2, UBAC1, NXPE3, ITPRIP, SLC17A7, C17orf67, PLAUR, PACC1, IL9R, TRIB3, INPP5K, PIERCE1, FADS3, DOK3, FBXL18, SLC41A1, MGARP, ST6GALNAC4, FAM151B, TRIM62, NT5C3B,
COA8, ROPN1L, SEMA4F, ADCK1, TTLL5, TREX1, SUV39H1, METTL22, WDR25, MAD1L1, SPMIP6, LRWD1, BCKDHA, MEIG1, CLEC16A, MYEOV, CHST12, LSM10, CNGA4, GFOD1, PLEKHD1, LINC01465, ADAMTSL4-AS1, KCTD2, DRC10,
CHAC1, PSMD9, FBXO42, PTDSS2, WRAP53, TEDC1, FPGS, TBC1D7, PARD6A, SNX11, MFSD12, ATAD3C, CCZ1, TTLL1, SPMIP8, CCDC17, DUOXA1, B9D2, EXOC3-AS1, RELT, ZNF324, IMPDH1, CPSF4, SCNM1, PELI3,
RPA4, KCMF1, CREM, RAD51C, CFAP45, GNB5, ALDH4A1, NAA80, ANGPTL4, PDCD2L, MX2, KLHL17, CTU2, NKIRAS1, ZBTB17, MTFP1, DHX37, EIF2B4, G6PD, CEP128, EPOP, USB1, MAP6D1, ADM5, ZC3H10,
NTAN1, HES7, ZC3H18-DT, B4GALT7, TBX15, ABCA7, DGUOK, C16orf86, NUTM2E, HK2, ZNF653, OSCAR, LPIN1, RNF166, GEMIN2, MAPKAP1, C1orf159, WDR74, FNDC11, CHLSN, ZNF559, SPA17, TAS2R13, CASTOR1, NTPCR,
CSKMT, UBOX5, MAP3K6, FAM194C, PLIN1, NPAS1, LPCAT1, UBE2Q2, DUOX2, KLK14, DPM2, PRSS27, DUS2, TOP1MT, NTNG2, MTO1, NIN, TNFRSF10C, RMC1, NTRK1, UFD1, PHKA1, KXD1, MYLK2, DHRSX,
RNASEH1, TSNAXIP1, CLTCL1, ST6GALNAC6, CDK5, MTRFR, AK1, IGFLR1, ZMAT5, DSTYK, ATPAF2, POLN, SURF2, DDA1, SDHAF2, TNFSF4, ZNF34, NF2, AKR1B1, TNFSF9, PRR7, CCZ1B, AEN, ABTB2, BTF3L4,
FHOD1, RPP30, TAMM41, ELP4, L3MBTL2, MTHFD2, POLR3K, SKOR1, HAX1, FBXO15, AGTRAP, ZC3HC1, ZNF408, ELOC, SLC35E3, PIGQ, LOH12CR2, BMAL1, AACS, FDFT1, COPS9, AAK1, CTU1, POLR2J, AOC2,
DNAJB6, IPPK, HSD11B1L, SCFD2, H2BC15, CIART, NEK10, CORO6, WWC3, BLVRA, HRAS, SLC9A5, NXPH3, NUTM2A, CCNB3, RBMX2, COQ10A, ZBTB3, UPK1A, ZSCAN5B, M1AP, KIF9, ZNF771, GRM2, RCL1,
ZNF746, CCNQ, BOP1, GFAP, EHMT1, SWI5, MAP2K5, EIF4E, KPTN, MED19, SNRNP25, GCNA, PIP5KL1, HIP1, GATB, HAUS7, SPEF1, NUTM2B, TUBA8, SETMAR, FOXD4L1, SLC4A11, IQCH, ZNF71, ORAI2,
GRK6, HAGHL, ZNF669, EMC4, SLC41A3, VCF1, SLCO4A1, PIN1, KLHL26, NKPD1, GNMT, NDUFAF5, PITPNC1, DENND5A, E2F6, NAA10, C9orf78, NRGN, KLHL18, CACNB1, TMEM70, MCPH1, FXN, SPACA9, CD79A,
KLHL21, C8orf58, ATG13, IMP4, MSANTD3, GPER1, ANKRD33B, KCTD10, TRIM41, ELP6, TIMM17B, FSIP1, POLR1E, THOP1, RBX1, SLC25A30, HBS1L, DEAF1, ZFAND2A, DDX10, CILP2, STPG4, ABCF2, SPATA33, THOC5,
PPM1N, PEX39, NT5M, GPAT4, RAD21L1, SNU13, TCEANC, THAP4, MDH1B, RAB9A, BPGM, TTC21A, ANKRD13C-DT, COMMD9, UBE3D, SMIM12, KIF17, SRM, OTUB1, FAM120C, NSMCE2, LSM12, BCL6, RND1, PDE4A,
VKORC1, TXNRD3, SEC22A, MTCP1, ZFAT, CARS1, RP1L1, CNIH3, FKBP5, CAPN14, RANGAP1, MAP3K3, NCKIPSD, RIBC1, TSPAN4, CGRRF1, PCGF6, EXOG, CERS5, C2CD3, EIPR1, C1orf50, SSU72, WDR53, NXT1,
C8orf33, KRABD3, MCHR1, GZF1, FBXO36, VOPP1, BBLN, LIAT1, NOTCH2NLA, VTI1A, STPG1, PIP4P2, CFAP418, MCF2, PIGC, CACNA1I, FDXACB1, AMZ2, RANGRF, BRF1, KATNA1, CINP, RTN4RL2, DDX19B, AP1M1,
COA1, STEAP3, CNBD2, GP6, ZCWPW2, ZNF670, CFAP61, HUS1B, TTI2, CCR10, TMEM38A, RTN4IP1, H2BC7, DNTTIP1, ZNF563, FCRLB, GAS2L1, FOXK2, SLC25A53, MYLK4, KCNK4, OTUB2, FGF11, PHTF1, FBXO10,
PPP1R3F, RDH16, ASCC1, AKIP1, PPP2R3B, BORCS8, PSMB4, TMEM11, WDPCP, C2orf81, NCDN, FADS1, GGT7, MTRF1L, ZNF778, ATXN7L2, KATNAL2, IBA57-DT, MTMR14, MMAB, DUSP7, DDX11, ZDHHC18, RIPK2, MFGE8,
FAM228A, POLB, PER3, ACYP2, RILPL2, CDS2, ABCC1, ATOSB, HIPK4, PFKFB3, SLC48A1, MEF2B, RABEPK, PEX16, TMEM268, PARL, PANX2, RNF130, UBTD1, FAM182B, RNF25, PTPN1, TBPL1, ZNF555, H4C11,
SLC38A12, P3H1, ZNF385A, ISG20, DUSP14, TEX14, TMEM14B, CAMKMT, EVC2, RGS20, RAB35, ZNF490, SNAPC1, PPFIA1, MFSD2B, BIN3, OPRL1, SLC22A1, KDM4D, SNRPG, ATP8B3, RNF4, TSEN2, CENPBD1P, SUGP1,
PRSS36, VPREB3, FLACC1, SGTB, S100A2, LY6K, F8A2, NDRG3, PSMD14, MAP7D3, DNASE1L2, HBEGF, ADISSP, TREX2, F12, CAPS2, PDCL3, CTNNBL1, NPRL2, NKX3-1, LURAP1, AIDA, WFDC3, SEMA7A, GMEB2,
ZNF589, H4C12, TCFL5, ARL6, TIMM23, PRRT3, CARD9, QTGAL, MAEA, PLEKHM2, CLDND2, CFAP184, POFUT4, OTUD7A, UBXN2A, AP4S1, RIN1, ZFP1, AKR1E2, CUZD1, ALKBH1, ZNF576, CCDC81, CDK5RAP1, SEC14L1,
MEMO1, PHTF2, RNF10, CDC42EP3, TBCB, LINC02693, CFAP251, TMEM154, NCKAP5L, BTN2A2, DRG2, C12orf57, RRP7A, FAM89A, AP3S2, ZNF18, EFHD1, TARBP2, HMSD, HAUS2, CFAP96, HIKESHI, DCAF4L1, RAD54L2, COQ3,
RIC8A, POC5, PYCR3, DOK1, RSU1, SRP19, BICD2, RPA3, NTN5, CENPS-CORT, WDFY2, AKNAD1, FKBPL, BRMS1, MARCHF2, GPT2, CCDC144A, NHP2, FUNDC2, BCL7B, VSIG10L, BOLA3, TMEM39B, ZFPL1, CHMP7,
APOBEC3A, H4C5, OTOA, TIMM10, NHLH1, MOSPD3, ZDHHC24, CLPP, LYRM4, ANKRD45, EXTL3, PPP4R4, PPP1R18, BUD31, TCP10L, ANO8, QPCTL, WDR54, EXOSC1, LYPD3, TRMT44, TMEM81, ARMC6, NSMCE3, RP9,
TSLIG1, F8, PPP2R2D, ZNF319, CCDC62, THEMIS2, QKI, LRRC8A, CITED1, CYB5R4, RAP1GDS1, ATG3, LNP1, ALKBH2, SLC66A2, EHD3, FAHD2B, ST7-OT4, ADA, GPATCH11, CD40, ASNS, DZANK1, SFR1, FAM185A,
SAP30, TSPO, HSF2BP, ZNF335, NFKBIB, FZD9, PLAC8L1, USP31, OXLD1, NQO2, ASB6, RFESD, BAK1, QTMAN, MED29, EDA2R, UST, RCC1L, TTC7B, POLR3F, DPCD, EP400P1, RHBDL1, RAB30, USP32,
SLC44A2, NDUFS8, TXNL4A, SLC35F6, TRMT6, PYCR2, NOL3, C9orf85, MIA, RIMBP3, LMAN1L, DNAI3, KICS2, AGBL3, PPP1R7, TRAPPC9, PYGL, USP41P, LRRC8E, ALKBH4, DHX30, EMD, RTN4RL1, SAC3D1, EIF2B3,
TMEM143, LIN52, RNFT2, HAPLN2, USP18, MED22, LRRC14, ZNRD2, PCOLCE2, ARMC2, ZNF879, SARNP, UBE2E2, ADRB2, PFDN1, HAPLN3, CAB39L, SLC27A1, POP4, HESX1, TMEM86A, CFAP210, ZCCHC17, GAN, C1orf35,
SLC22A14, PITPNM3, ADRM1, ASAP1, UIMC1, HYPK, TIMM22, VPS72, SLCO3A1, TTF1, HK1, PABIR3, KCTD21, CFAP53, UBIAD1, ETV3L, YIPF1, KATNB1, FHL3, ERCC8, TEF, PRDM15, SMYD5, LRRC46, TECPR2,
MCUB, TBX6, SLC35G2, PWP2, RTN2, KIAA0930, DHX34, FAM219A, KCNK7, DENND2C, CCDC171, ALDOC, DHDDS, ANKRD34A, MED26, ACSL4, CITED4, HSD17B6, NKRF, ADSS1, AMIGO1, THAP10, MRPL58, ELK1, CRLF1,
ZNHIT2, SHKBP1, RFC2, TCEA2, CMC4, DNAAF8, WDR97, PNLDC1, IFITM10, USP39, KCTD1, NUP210L, OSCP1, SGPP1, EIF5A, TMPRSS5, SPHK1, RHEB, ZNRF1, MARS1, URB1-DT, CCDC137, BCL2L13, MVB12A, UBE2F,
DNAH2, MAP4K2, RAP2B, KLC2, PARVB, PKD1L1, DHTKD1, TMCO6, TP53RK, BBS9, C1orf216, H2AC15, ITGA2B, ZNF483, PODNL1, DRAP1, IZUMO4, NDUFAF8, AIFM2, QRICH2
